Intervertebral Disk Displacement
Homo sapiens, Harmonizome dataset HuGE Navigator Gene-Phenotype Associations

Set type: phenotype
Association: gene-phenotype associations by automated GWAS curation
Measurement: genetic association by text-mining

Genes (44):
DCT, MMP8, COMT, THBS2, MMP3, IL18RAP, TNF, COL1A2, BDNF, COL5A2, COL11A1, TGFB1, IL1A, IL4R, COL2A1, IL2, MMP2, COL9A3, IL6, COL9A2, VDR, ESR1, COL1A1, IL10, IL36R,
SLC6A4, COL10A1, CASP9, IL1R2, KIAA1217, IL33R, IFNG, COL3A1, ACAN, COL11A2, IL1B, MMP9, COL9A1, IL1R1, IL4, IL18R1, IL1RN, MMP13, COL5A1
